Organism: Homo sapiens
Source: Harmonizome dataset ENCODE Transcription Factor Targets (part 3 of 4)
Set type: transcription factor
Association: target gene-transcription factor associations by binding of transcription factor near transcription start site of gene
Measurement: transcription factor DNA-binding by ChIP-seq

Genes, continued:
MLLT11, MLLT3, MLLT6, MLST8, MLX, MMAA, MMAB, MMACHC, MMADHC, MMD, MMGT1, MMP23B, MMP9, MMS19, MMS22L, MMUT, MNAT1, MND1, MNMIP1, MNT, MNX1, MOAP1, MOB1A, MOB1B, MOB3A,
MOB3B, MOB3C, MOB4, MOCS2, MOCS3, MOGS, MOK, MON1A, MON1B, MON2, MORC2, MORC3, MORF4L1, MORF4L2, MORN1, MOSPD1, MOSPD3, MOV10, MPC1, MPC2, MPDU1, MPEG1, MPG, MPHOSPH10, MPHOSPH8,
MPI, MPLKIP, MPND, MPPE1, MPV17, MPV17L2, MPZL1, MPZL3, MRE11, MRFAP1, MRFAP1L1, MRGBP, MRGPRE, MRI1, MRM1, MRM2, MRM3, MRNIP, MROH8, MROH9, MRPL1, MRPL10, MRPL11, MRPL12, MRPL13,
MRPL14, MRPL15, MRPL16, MRPL17, MRPL18, MRPL19, MRPL2, MRPL20, MRPL21, MRPL22, MRPL23, MRPL24, MRPL27, MRPL28, MRPL3, MRPL30, MRPL32, MRPL33, MRPL34, MRPL35, MRPL36, MRPL37, MRPL38, MRPL39, MRPL4,
MRPL40, MRPL41, MRPL42, MRPL43, MRPL44, MRPL45, MRPL45P2, MRPL46, MRPL47, MRPL48, MRPL49, MRPL50, MRPL51, MRPL52, MRPL53, MRPL54, MRPL55, MRPL57, MRPL58, MRPL9, MRPS10, MRPS11, MRPS12, MRPS14, MRPS15,
MRPS16, MRPS17, MRPS18A, MRPS18C, MRPS2, MRPS21, MRPS22, MRPS23, MRPS24, MRPS25, MRPS26, MRPS27, MRPS28, MRPS31, MRPS33, MRPS34, MRPS35, MRPS5, MRPS6, MRPS7, MRRF, MRS2, MRTFA, MRTFB, MRTO4,
MS4A1, MS4A3, MS4A6A, MSANTD2, MSANTD4, MSC, MSH2, MSH3, MSH4, MSH6, MSL1, MSL2, MSMO1, MSN, MSRA, MSRB1, MST1, MST1P2, MSTO2P, MT1X, MT2A, MTA1, MTA2, MTA3, MTAP,
MTBP, MTCH1, MTCH2, MTDH, MTERF1, MTERF3, MTERF4, MTF1, MTF2, MTFMT, MTFP1, MTFR1, MTFR1L, MTFR2, MTG1, MTG2, MTHFD1, MTHFD1L, MTHFD2, MTHFD2L, MTHFR, MTHFS, MTHFSD, MTIF2, MTIF3,
MTMR10, MTMR12, MTMR14, MTMR2, MTMR4, MTMR6, MTMR9, MTMR9LP, MTNAP1, MTO1, MTOR, MTPAP, MTPN, MTR, MTRES1, MTREX, MTRF1, MTRF1L, MTRFR, MTRR, MTTP, MTVR2, MTX1, MTX2, MTX3,
MUC1, MUC17, MUL1, MUM1, MUS81, MUTYH, MVB12A, MVD, MVK, MVP, MX2, MXD1, MXD3, MXD4, MXI1, MYB, MYBBP1A, MYBL1, MYBL2, MYBPC2, MYBPHL, MYC, MYCBP, MYCBP2, MYCL,
MYD88, MYDGF, MYG1, MYH10, MYH7B, MYH9, MYL12A, MYL12B, MYL5, MYL6, MYL6B, MYLIP, MYLK-AS1, MYLK4, MYNN, MYO18A, MYO18B, MYO19, MYO1C, MYO1D, MYO1E, MYO1F, MYO1G, MYO5A, MYO9A,
MYO9B, MYORG, MYPOP, MYRF-AS1, MYSM1, MZB1, MZF1, MZT1, MZT2A, MZT2B, N4BP1, N4BP2, N4BP2L1, N4BP2L2, N4BP3, NAA15, NAA16, NAA20, NAA25, NAA35, NAA38, NAA40, NAA50, NAA60, NAA80,
NAAA, NAB1, NAB2, NABP1, NABP2, NACA, NACC1, NADK, NADK2, NADSYN1, NAE1, NAF1, NAGA, NAGK, NAGLU, NAGPA, NAIF1, NALF1, NAMPT, NANOS1, NANP, NANS, NAP1L1, NAP1L4, NAPA,
NAPEPLD, NAPG, NAPRT, NAPSA, NAPSB, NARF, NARS1, NARS2, NASP, NAT10, NAT14, NAT9, NAXD, NAXE, NBAS, NBEAL2, NBN, NBPF1, NBPF15, NBPF3, NBR1, NBR2, NCALD, NCAPD2, NCAPD3,
NCAPG, NCAPG2, NCAPH, NCAPH2, NCBP1, NCBP2, NCBP3, NCDN, NCEH1, NCF2, NCF4, NCK1, NCK2, NCKAP1, NCKAP1L, NCKAP5L, NCKIPSD, NCLN, NCMAP, NCOA2, NCOA3, NCOA5, NCOA7, NCOR1, NCOR2,
NCR1, NCR2, NCSTN, NDC1, NDC80, NDE1, NDEL1, NDFIP2, NDOR1, NDST2, NDUFA1, NDUFA10, NDUFA11, NDUFA12, NDUFA13, NDUFA2, NDUFA3, NDUFA5, NDUFA6, NDUFA7, NDUFA9, NDUFAB1, NDUFAF1, NDUFAF3, NDUFAF4,
NDUFAF5, NDUFAF6, NDUFAF7, NDUFAF8, NDUFB1, NDUFB10, NDUFB2, NDUFB3, NDUFB4, NDUFB5, NDUFB6, NDUFB7, NDUFB8, NDUFB9, NDUFC1, NDUFC2, NDUFC2-KCTD14, NDUFS1, NDUFS3, NDUFS4, NDUFS5, NDUFS6, NDUFS7, NDUFS8, NDUFV1,
NDUFV2, NDUFV3, NEAT1, NECAB3, NECAP1, NECAP2, NECTIN2, NEDD1, NEDD4, NEDD8, NEDD8-MDP1, NEDD9, NEIL1, NEIL2, NEIL3, NEK1, NEK10, NEK11, NEK2, NEK4, NEK6, NEK7, NEK8, NEK9, NELFA,
NELFB, NELFCD, NEMF, NEMP1, NEMP2, NENF, NES, NEU1, NEU3, NEURL2, NEURL3, NEURL4, NEUROG2, NEXMIF, NF2, NFAT5, NFATC1, NFATC2IP, NFATC3, NFATC4, NFE2L1, NFE2L2, NFE2L3, NFIC, NFIL3,
NFKB1, NFKB2, NFKBIA, NFKBIB, NFKBID, NFKBIE, NFKBIL1, NFKBIZ, NFS1, NFU1, NFX1, NFXL1, NFYA, NFYB, NFYC, NGDN, NGLY1, NGRN, NHEJ1, NHERF1, NHLRC2, NHLRC3, NHP2, NIBAN1, NIBAN3,
NICN1, NICOL1, NID1, NIF3L1, NIFK, NIN, NINJ1, NIP7, NIPA1, NIPA2, NIPAL1, NIPAL3, NIPBL, NIPSNAP1, NIPSNAP3A, NISCH, NIT1, NIT2, NKAP, NKAPD1, NKAPP1, NKG7, NKIRAS1, NKIRAS2, NKTR,
NLE1, NLGN3, NLN, NLRC3, NLRP6, NLRX1, NMB, NMD3, NME1, NME1-NME2, NME2, NME3, NME6, NME7, NMI, NMNAT1, NMRAL1, NMRK1, NMT1, NMT2, NMUR1, NNMT, NNT, NOA1, NOAZFP,
NOB1, NOC3L, NOC4L, NOCT, NOD1, NOD2, NOL10, NOL11, NOL12, NOL6, NOL7, NOL8, NOL9, NOLC1, NOM1, NOP10, NOP14, NOP14-AS1, NOP16, NOP2, NOP53, NOP56, NOP58, NOP9, NOSIP,
NOTCH1, NOTCH2NLA, NOXA1, NOXO1, NPAS4, NPAT, NPC1, NPC2, NPDC1, NPEPL1, NPHP4, NPL, NPLOC4, NPM1, NPM2, NPM3, NPNT, NPPA-AS1, NPR1, NPRL2, NPRL3, NPTN, NQO1, NQO2, NR1D1,
NR1D2, NR1H2, NR1H3, NR2C1, NR2C2, NR2C2AP, NR2F6, NR3C1, NR4A2, NR4A3, NR6A1, NRADDP, NRARP, NRAS, NRBF2, NRBP1, NRDC, NRDE2, NRF1, NRG2, NRM, NRROS, NRSN2, NRXN2, NRXN3,
NSA2, NSD1, NSD2, NSD3, NSFL1C, NSL1, NSMAF, NSMCE1, NSMCE2, NSMCE3, NSMCE4A, NSMF, NSRP1, NSUN2, NSUN3, NSUN4, NSUN5, NSUN5P1, NSUN5P2, NSUN6, NT5C, NT5C2, NT5C3A, NT5C3B, NT5DC1,
NT5DC2, NT5DC3, NT5E, NT5M, NTAN1, NTHL1, NTMT1, NTN3, NTPCR, NTRK1, NUBP1, NUBP2, NUBPL, NUCB1, NUCB2, NUCKS1, NUCLEOLIN, NUDCD1, NUDCD2, NUDCD3, NUDT1, NUDT15, NUDT16, NUDT16L1, NUDT17,
NUDT18, NUDT19, NUDT2, NUDT21, NUDT22, NUDT3, NUDT4, NUDT4B, NUDT5, NUDT6, NUDT8, NUDT9, NUF2, NUFIP1, NUFIP2, NUMA1, NUMB, NUMBL, NUP107, NUP133, NUP153, NUP155, NUP160, NUP188, NUP205,
NUP210, NUP210L, NUP214, NUP35, NUP37, NUP42, NUP43, NUP50, NUP54, NUP58, NUP62, NUP85, NUP88, NUP93, NUP98, NUS1, NUSAP1, NUTF2, NVL, NXF1, NXPE3, NXT1, NXT2, NYAP1, OARD1,
OAS1, OAS2, OAZ1, OAZ2, OAZ3, OBI1, OBSL1, OCEL1, OCIAD1, OCIAD2, ODAD1, ODAD3, ODAD4, ODC1, ODF2, ODF2L, ODR4, OFD1, OGA, OGDH, OGFOD1, OGFOD2, OGFOD3, OGFR, OGG1,
OGT, OIP5, OIP5-AS1, OLA1, OLMALINC, OMA1, OPA1, OPA3, OPHN1, OPTN, OR2L13, OR51B5, OR51T1, OR52A1, OR52A5, OR7G1, ORAI1, ORAI2, ORAI3, ORC1, ORC2, ORC3, ORC4, ORC5, ORC6,
ORMDL1, ORMDL2, ORMDL3, OS9, OSBP, OSBPL11, OSBPL2, OSBPL3, OSBPL7, OSBPL8, OSBPL9, OSCAR, OSCP1, OSER1, OSGEP, OSGEPL1, OSGIN1, OSGIN2, OSM, OSR2, OST4, OSTC, OSTF1, OSTM1, OTOP2,
OTUB1, OTUD3, OTUD4, OTUD6B, OTUD7B, OTULIN, OTX1, OVCA2, OXA1L, OXCT1, OXLD1, OXNAD1, OXSM, OXSR1, OXTR, P2RX1, P2RX4, P2RX5, P2RX5-TAX1BP3, P2RX6, P2RY1, P2RY11, P2RY12, P2RY8, P3H1,
P3H2, P3H4, P4HA1, P4HB, P4HTM, PA2G4, PAAF1, PABIR1, PABIR2, PABPC1, PABPC1L, PABPC4, PABPN1, PACC1, PACRGL, PACS1, PACS2, PACSIN2, PACSIN3, PAF1, PAFAH1B1, PAFAH1B2, PAFAH1B3, PAFAH2, PAG1,
PAGR1, PAICS, PAIP1, PAIP2, PAK1, PAK1IP1, PAK2, PAK4, PALB2, PALD1, PALM2AKAP2, PALS1, PALS2, PAM16, PAN2, PAN3, PAN3-AS1, PANK1, PANK2, PANK3, PANK4, PANX1, PAOX, PAPOLA, PAPSS1,
PAQR4, PAQR6, PAQR8, PARD6A, PARD6B, PARK7, PARL, PARM1, PARN, PARP1, PARP10, PARP11, PARP14, PARP15, PARP16, PARP2, PARP3, PARP4, PARP6, PARP8, PARP9, PARPBP, PARS2, PARVG, PASK,
PATL1, PATZ1, PAWR, PAX5, PAXBP1, PAXBP1-AS1, PAXIP1, PAXX, PBK, PBLD, PBRM1, PBX2, PBX3, PBXIP1, PC, PCBD2, PCBP1, PCBP1-AS1, PCBP2, PCCA, PCCB, PCDH1, PCDHGA11, PCDHGC3, PCED1A,
PCED1B, PCF11, PCGF1, PCGF2, PCGF3, PCGF5, PCGF6, PCID2, PCIF1, PCK2, PCM1, PCMT1, PCMTD1, PCNA, PCNA-AS1, PCNP, PCNT, PCNX1, PCNX3, PCNX4, PCOTH, PCSK4, PCSK7, PCYT1A, PDAP1,
PDCD1, PDCD10, PDCD11, PDCD1LG2, PDCD2, PDCD2L, PDCD4, PDCD5, PDCD6, PDCD6IP, PDCD7, PDCL, PDCL3, PDE12, PDE1B, PDE4A, PDE6D, PDE7A, PDE8A, PDF, PDHX, PDIA3, PDIA4, PDIA5, PDIK1L,
PDK1, PDK2, PDLIM1, PDLIM2, PDLIM5, PDLIM7, PDP1, PDP2, PDPK1, PDPR, PDRG1, PDS5A, PDSS1, PDSS2, PDXDC1, PDXDC2P-NPIPB14P, PDXK, PDXP, PDZD7, PDZD8, PDZD9, PEA15, PEAK1, PEAK3, PEAR1,
PEBP1, PEDS1, PEDS1-UBE2V1, PEF1, PEG10, PELI1, PELI3, PELP1, PEMT, PEPD, PER1, PER2, PES1, PET100, PET117, PEX1, PEX10, PEX11A, PEX11B, PEX11G, PEX12, PEX13, PEX14, PEX16, PEX19,
PEX2, PEX26, PEX3, PEX39, PEX6, PEX7, PFAS, PFDN1, PFDN2, PFDN4, PFDN5, PFKFB1, PFKFB2, PFKFB3, PFKFB4, PFKL, PFKM, PFKP, PFN1, PFN2, PFN4, PGAM1, PGAM2, PGAM5, PGAP1,
PGAP2, PGAP3, PGAP6, PGBD2, PGBD4, PGD, PGGT1B, PGK1, PGLS, PGM1, PGM2, PGM2L1, PGM3, PGP, PGPEP1, PGRMC2, PGS1, PHACTR4, PHAF1, PHAX, PHB1, PHB2, PHC3, PHETA1, PHF1,
PHF11, PHF12, PHF13, PHF14, PHF19, PHF2, PHF20, PHF21A, PHF23, PHF5A, PHF7, PHF8, PHIP, PHKA2, PHKB, PHKG2, PHLDA1, PHLDA2, PHLDB3, PHLPP1, PHOSPHO1, PHOSPHO2, PHOSPHO2-KLHL23, PHPT1, PHRF1,
PHTF1, PHTF2, PHYH, PHYKPL, PI4K2A, PI4KA, PI4KAP2, PI4KB, PIAS1, PIAS3, PIAS4, PIBF1, PICALM, PICK1, PIDD1, PIERCE1, PIEZO1, PIEZO2, PIF1, PIGB, PIGC, PIGF, PIGG, PIGH, PIGK,
PIGL, PIGM, PIGN, PIGO, PIGP, PIGQ, PIGS, PIGT, PIGU, PIGV, PIGW, PIGX, PIGY, PIGZ, PIH1D1, PIH1D2, PIK3AP1, PIK3CA, PIK3CD, PIK3CD-AS1, PIK3CG, PIK3IP1, PIK3R1, PIK3R2, PIK3R3,
PIK3R4, PIK3R5, PIK3R6, PIKFYVE, PILRB, PIM1, PIM2, PIM3, PIMREG, PIN1, PIN4, PINK1, PINX1, PIP4K2A, PIP4K2B, PIP4K2C, PIP5K1A, PIP5K1B, PIP5K1C, PIP5KL1, PISD, PITHD1, PITPNA, PITPNB, PITPNC1,
PITPNM1, PITRM1, PJA2, PJVK, PKD1L1, PKD1L2, PKD2L2, PKHD1L1, PKIA, PKIB, PKIG, PKM, PKMYT1, PKN1, PKN2, PKN3, PKNOX1, PLA1A, PLA2G12A, PLA2G15, PLA2G4F, PLA2G6, PLAA, PLAAT3, PLAAT4,
PLAAT5, PLAG1, PLAGL1, PLAGL2, PLAU, PLAUR, PLBD2, PLCB2, PLCB3, PLCD3, PLCG1, PLCG2, PLCL2, PLCXD2, PLD2, PLD3, PLD4, PLD6, PLEC, PLEK, PLEKHA1, PLEKHA2, PLEKHA3, PLEKHA4, PLEKHA8,
PLEKHA8P1, PLEKHB2, PLEKHF1, PLEKHF2, PLEKHG2, PLEKHG4, PLEKHH3, PLEKHJ1, PLEKHM3, PLEKHN1, PLEKHO1, PLEKHO2, PLGRKT, PLIN2, PLIN3, PLK1, PLK3, PLK4, PLOD1, PLOD3, PLPBP, PLPP1, PLPP5, PLPP6, PLPPR2,
PLRG1, PLS1, PLSCR2, PLSCR3, PLTP, PLXNB2, PLXNB3, PLXNC1, PMAIP1, PMCH, PMEL, PMF1, PMF1-BGLAP, PML, PMM1, PMM2, PMPCA, PMPCB, PMS1, PMS2, PMS2P1, PMS2P3, PMS2P4, PMS2P5, PMVK,
PNISR, PNKD, PNKP, PNMA1, PNMT, PNN, PNO1, PNP, PNPLA2, PNPLA4, PNPLA6, PNPLA7, PNPLA8, PNPO, PNPT1, PNRC1, PNRC2, POC1A, POC1B, POC1B-GALNT4, POC5, PODNL1, POFUT1, POFUT2, POFUT3,
POFUT4, POGK, POGLUT1, POGLUT2, POGLUT3, POGZ, POLA2, POLB, POLD1, POLD4, POLDIP2, POLDIP3, POLE, POLE2, POLE3, POLE4, POLG, POLG2, POLH, POLI, POLK, POLL, POLM, POLQ, POLR1A,
POLR1B, POLR1C, POLR1D, POLR1E, POLR1F, POLR1G, POLR1H, POLR2A, POLR2B, POLR2C, POLR2D, POLR2E, POLR2F, POLR2G, POLR2H, POLR2I, POLR2J, POLR2J2, POLR2J3, POLR2J4, POLR2K, POLR2L, POLR2M, POLR3A, POLR3B,
POLR3C, POLR3D, POLR3E, POLR3F, POLR3G, POLR3GL, POLR3H, POLR3K, POLRMT, POM121, POM121C, POMK, POMP, POMT1, POMT2, POMZP3, PON2, POP1, POP4, POP5, POP7, POR, POT1, POU2AF1, POU2F1,
POU2F2, POU2F3, POU3F2, POU6F1, PPA1, PPA2, PPAN, PPAN-P2RY11, PPARA, PPARD, PPARGC1B, PPAT, PPBPP2, PPCDC, PPCS, PPDPF, PPFIA1, PPFIA3, PPFIBP1, PPFIBP2, PPHLN1, PPIA, PPIB, PPID, PPIE,
PPIF, PPIG, PPIH, PPIL1, PPIL2, PPIL3, PPIL4, PPIL6, PPM1B, PPM1D, PPM1F, PPM1G, PPM1J, PPM1K, PPM1L, PPM1M, PPM1N, PPME1, PPOX, PPP1CA, PPP1CB, PPP1CC, PPP1R12A, PPP1R12B, PPP1R12C,
PPP1R13L, PPP1R14B, PPP1R15A, PPP1R15B, PPP1R16B, PPP1R2, PPP1R21, PPP1R27, PPP1R35, PPP1R37, PPP1R3B, PPP1R3D, PPP1R3E, PPP1R3F, PPP1R3G, PPP1R7, PPP1R8, PPP1R9B, PPP2CA, PPP2CB, PPP2R1A, PPP2R1B, PPP2R2A, PPP2R3B, PPP2R3C,
PPP2R5A, PPP2R5B, PPP2R5C, PPP2R5D, PPP2R5E, PPP3CA, PPP3CA-DT, PPP3CB, PPP3CC, PPP3R1, PPP4C, PPP4R1, PPP4R2, PPP4R3A, PPP4R3B, PPP5C, PPP6C, PPP6R1, PPP6R2, PPP6R3, PPRC1, PPT1, PPTC7, PPWD1, PPY,
PQBP1, PRADC1, PRAF2, PRAM1, PRAME, PRAP1, PRC1, PRCC, PRCP, PRDM1, PRDM10, PRDM10-DT, PRDM15, PRDM2, PRDM8, PRDX1, PRDX2, PRDX3, PRDX4, PRDX5, PRDX6, PREB, PRECSIT, PRELID1, PRELID2,
PRELID3A, PRELID3B, PREPL, PREX1, PRH1-PRR4, PRICKLE4, PRIM1, PRIM2, PRIMPOL, PRKAA1, PRKAB1, PRKAB2, PRKACA, PRKACB, PRKAG1, PRKAR1A, PRKAR1B, PRKAR2A, PRKCB, PRKCD, PRKCE, PRKCH, PRKCI, PRKCSH, PRKD2,
PRKDC, PRKRA, PRKRIP1, PRKX, PRMT1, PRMT2, PRMT2IP, PRMT3, PRMT5, PRMT6, PRMT7, PRMT9, PRND, PROB1, PROCA1, PRORP, PRORSD1P, PROS1, PROSER1, PROSER2, PROSER3, PRP4K, PRPF18, PRPF19, PRPF3,
PRPF31, PRPF38A, PRPF38B, PRPF39, PRPF4, PRPF40A, PRPF40B, PRPF6, PRPF8, PRPH, PRPSAP1, PRPSAP2, PRR11, PRR12, PRR13, PRR14, PRR14L, PRR18, PRR19, PRR29, PRR7, PRRC2C, PRRG2, PRRT2, PRRT3,
PRSS27, PRSS30P, PRSS50, PRTFDC1, PRUNE1, PRXL2A, PRXL2B, PSAP, PSAT1, PSCA, PSD, PSD4, PSEN1, PSENEN, PSIP1, PSKH1, PSMA2, PSMA3, PSMA3-AS1, PSMA4, PSMA5, PSMA6, PSMA7, PSMB1, PSMB10,
PSMB2, PSMB3, PSMB4, PSMB5, PSMB6, PSMB7, PSMB8, PSMC1, PSMC2, PSMC3, PSMC3IP, PSMC4, PSMC5, PSMC6, PSMD1, PSMD11, PSMD12, PSMD13, PSMD14, PSMD2, PSMD3, PSMD4, PSMD5, PSMD6, PSMD7,
PSMD8, PSMD9, PSME1, PSME2, PSME3, PSME3IP1, PSME4, PSMG1, PSMG3, PSMG4, PSPC1, PSPH, PSRC1, PSTK, PSTPIP2, PTAR1, PTBP1, PTBP3, PTCD1, PTCD2, PTCD3, PTCRA, PTDSS1, PTDSS2, PTEN,
PTER, PTGES2, PTGES3, PTGR2, PTGR3, PTK2, PTK2B, PTK6, PTMA, PTMS, PTOV1, PTP4A1, PTP4A2, PTPA, PTPMT1, PTPN1, PTPN11, PTPN12, PTPN13, PTPN18, PTPN2, PTPN22, PTPN23, PTPN4, PTPN6,
PTPN7, PTPN9, PTPRC, PTPRCAP, PTPRU, PTRH2, PTRHD1, PTS, PTTG1IP, PUDP, PUF60, PUM1, PUM3, PURA, PURB, PURG, PUS1, PUS10, PUS3, PUS7, PUS7L, PUSL1, PVRIG, PVT1, PWP1,
PWP2, PWWP2A, PXK, PXMP2, PXMP4, PXT1, PXYLP1, PYCARD, PYCR1, PYCR2, PYCR3, PYGB, PYGM, PYGO2, PYM1, PYROXD1, QARS, QKI, QNG1, QPCTL, QPRT, QRFP, QRICH1, QRSL1, QSER1,
QSOX1, QTMAN, QTRT1, QTRT2, R3HCC1, R3HCC1L, R3HDM1, R3HDM4, RAB10, RAB11A, RAB11FIP1, RAB11FIP3, RAB12, RAB14, RAB18, RAB1A, RAB1B, RAB20, RAB21, RAB23, RAB24, RAB26, RAB27A, RAB29, RAB2A,
RAB2B, RAB30, RAB33B, RAB34, RAB35, RAB36, RAB39A, RAB3A, RAB3D, RAB3GAP1, RAB3GAP2, RAB3IP, RAB40B, RAB40C, RAB43, RAB4B, RAB4B-EGLN2, RAB5A, RAB5B, RAB5C, RAB5IF, RAB6A, RAB7A, RAB8A, RAB8B,
RABAC1, RABEP1, RABEP2, RABEPK, RABGAP1, RABGAP1L, RABGEF1, RABGGTA, RABGGTB, RABIF, RABL3, RABL6, RAC2, RAC3, RACGAP1, RACK1, RAD1, RAD17, RAD18, RAD21, RAD21-AS1, RAD23A, RAD23B, RAD50, RAD51,
RAD51AP1, RAD51B, RAD51C, RAD51D, RAD51L3-RFFL, RAD52, RAD54B, RAD54L, RAD9A, RAD9B, RAE1, RAET1K, RAF1, RAI1, RALA, RALBP1, RALGAPA1, RALGAPB, RALGDS, RALY, RAMAC, RAN, RANBP1, RANBP10, RANBP2,
RANBP3, RANBP6, RANBP9, RANGAP1, RANGRF, RAP1A, RAP1B, RAP1GDS1, RAP2A, RAP2B, RAP2C, RAPGEF1, RAPGEF6, RARA, RARG, RARS1, RARS2, RASA1, RASA2, RASA3, RASAL2, RASAL3, RASD1, RASGEF1C, RASGRP1,
RASGRP2, RASGRP3, RASGRP4, RASSF1, RASSF2, RASSF3, RASSF4, RASSF5, RASSF7, RAVER1, RB1, RB1CC1, RBAK, RBAK-RBAKDN, RBBP4, RBBP5, RBBP6, RBBP7, RBBP8, RBBP9, RBCK1, RBFA, RBIS, RBKS, RBL1,
RBL2, RBM12, RBM12B, RBM12B-AS1, RBM14, RBM14-RBM4, RBM15, RBM15B, RBM17, RBM18, RBM19, RBM22, RBM23, RBM25, RBM26, RBM26-AS1, RBM27, RBM28, RBM3, RBM33, RBM34, RBM38, RBM39, RBM4, RBM42,
RBM43, RBM45, RBM47, RBM48, RBM4B, RBM5, RBM6, RBM7, RBM8A, RBMX, RBMXL1, RBP5, RBPJ, RBSN, RBX1, RC3H2, RCBTB1, RCBTB2, RCC1, RCC1L, RCC2, RCCD1, RCE1, RCHY1, RCL1,
RCN1, RCOR1, RCOR3, RCSD1, RD3, RDH10, RDH11, RDH14, RDH5, RDX, REC8, RECQL, RECQL4, RECQL5, REEP2, REEP3, REEP4, REEP5, REEP6, REL, RELA, RELB, RELCH, RELL1, RELL2,
RELT, REPIN1, REPS1, RER1, RERE, RESF1, REST, RETREG2, RETREG3, RETSAT, REV1, REV3L, REX1BD, REXO1, REXO2, REXO4, RFC1, RFC2, RFC3, RFC4, RFESD, RFFL, RFK, RFT1, RFTN1,
RFWD3, RFX1, RFX3, RFX5, RFXANK, RFXAP, RGCC, RGL1, RGL2, RGP1, RGS1, RGS10, RGS14, RGS16, RGS19, RGS5, RGS6, RGS9, RGS9BP, RHAG, RHBDD1, RHBDD2, RHBDD3, RHBDF2, RHBDL1,
RHBDL3, RHCE, RHD, RHEB, RHEBL1, RHEX, RHNO1, RHOA, RHOB, RHOBTB3, RHOC, RHOF, RHOG, RHOH, RHOQ, RHOT1, RHOT2, RHOU, RHOV, RHPN1-AS1, RIBC1, RIC1, RIC8A, RIC8B, RICTOR,
RIDA, RIF1, RIGI, RILP, RILPL2, RIMBP3, RIMBP3C, RIMKLB, RIMOC1, RIN1, RING1, RINL, RINT1, RIOK1, RIOK2, RIOK3, RIOX1, RIOX2, RIPK2, RIPOR1, RIPOR2, RIT1, RITA1, RLF, RLIM,
RMC1, RMDN1, RMDN3, RMI1, RMI2, RMND1, RMND5A, RMND5B, RMP64, RMRP, RNASE4, RNASE6, RNASEH1, RNASEH2A, RNASEH2B, RNASEH2C, RNASEK, RNASEK-C17orf49, RNASEL, RNASET2, RND1, RND2, RNF10, RNF103, RNF103-CHMP3,
RNF11, RNF111, RNF113A, RNF114, RNF115, RNF121, RNF122, RNF123, RNF125, RNF126, RNF13, RNF135, RNF138, RNF138P1, RNF139, RNF141, RNF145, RNF146, RNF149, RNF151, RNF166, RNF167, RNF168, RNF169, RNF170,
RNF181, RNF185, RNF187, RNF19A, RNF19B, RNF2, RNF207, RNF208, RNF213, RNF214, RNF216, RNF216P1, RNF217, RNF224, RNF25, RNF26, RNF31, RNF32, RNF32-DT, RNF34, RNF38, RNF4, RNF40, RNF41, RNF43,
RNF44, RNF5P1, RNF6, RNF7, RNF8, RNFT1, RNFT2, RNGTT, RNH1, RNLS, RNMT, RNPC3, RNPEP, RNPEPL1, RNPS1, RNU11, RNU12, RNU4ATAC, RNU6ATAC, RO60, ROCK2, ROGDI, ROM1, ROMO1, ROPN1L,
RP9P, RPA1, RPA2, RPA3, RPAIN, RPAP1, RPAP2, RPAP3, RPE, RPF1, RPF2, RPGR, RPGRIP1L, RPIA, RPL10, RPL10A, RPL11, RPL12, RPL13, RPL13A, RPL13AP5, RPL14, RPL15, RPL17, RPL17-C18orf32,
RPL18, RPL18A, RPL19, RPL21, RPL21P28, RPL22, RPL22L1, RPL23, RPL23A, RPL23AP53, RPL24, RPL26, RPL26L1, RPL27, RPL27A, RPL28, RPL29, RPL3, RPL30, RPL31, RPL32, RPL32P3, RPL34, RPL35, RPL35A,
RPL36, RPL36A, RPL36A-HNRNPH2, RPL36AL, RPL37, RPL37A, RPL38, RPL39, RPL39L, RPL4, RPL41, RPL5, RPL6, RPL7, RPL7A, RPL7L1, RPL8, RPL9, RPLP0, RPLP1, RPLP2, RPN1, RPN2, RPP14, RPP25,
RPP25L, RPP38, RPP38-DT, RPP40, RPPH1, RPRD1A, RPRD1B, RPRD2, RPS10, RPS10-NUDT3, RPS11, RPS12, RPS13, RPS14, RPS15, RPS15A, RPS16, RPS17, RPS19, RPS19BP1, RPS2, RPS20, RPS21, RPS23, RPS24,
RPS25, RPS26, RPS27, RPS27A, RPS27L, RPS28, RPS29, RPS3, RPS3A, RPS4X, RPS5, RPS6, RPS6KA3, RPS6KB1, RPS6KB2, RPS6KC1, RPS7, RPS8, RPS9, RPSA, RPTOR, RPUSD1, RPUSD3, RPUSD4, RRAGA,
RRAGC, RRAGD, RRAS, RREB1, RRM1, RRM2, RRM2B, RRN3, RRN3P1, RRN3P3, RRP1, RRP12, RRP15, RRP1B, RRP36, RRP7BP, RRP8, RRP9, RRS1, RSAD1, RSBN1, RSBN1L, RSF1, RSKR, RSL1D1,
RSL24D1, RSPH14, RSPH3, RSPH6A, RSPRY1, RSRC1, RSRC2, RSRP1, RSU1, RTBDN, RTCA, RTEL1, RTEL1-TNFRSF6B, RTF1, RTF2, RTL10, RTL8C, RTN2, RTN3, RTN4, RTN4IP1, RTRAF, RTTN, RUBCN, RUBCNL,
RUFY1, RUFY2, RUMY1, RUMY2, RUMY4, RUNDC1, RUNX1, RUNX3, RUSC1, RUSC1-AS1, RUSF1, RUVBL1, RUVBL2, RWDD1, RWDD2A, RWDD2B, RWDD3, RWDD4, RXFP4, RXYLT1, RYBP, S100A11, S100A13, S100A2, S100PBP,
S100Z, S1PR1, S1PR2, S1PR4, SAAL1, SAC3D1, SACK1A, SACK1D, SACK1E, SACK1F, SACK1G, SACM1L, SAE1, SAFB, SAFB2, SAGE1, SAMD1, SAMD10, SAMD11, SAMD12, SAMD12-AS1, SAMD13, SAMD14, SAMD15, SAMD4A,
SAMD4B, SAMD8, SAMHD1, SAMM50, SAP130, SAP18, SAP30, SAP30BP, SAP30L, SAR1A, SAR1B, SARAF, SARM1, SARNP, SARS1, SARS2, SART1, SART3, SASH3, SASS6, SAT1, SAT2, SAV1, SAXO2, SAYSD1,
SBDS, SBDSP1, SBF1, SBK1, SBK3, SBNO2, SC5D, SCAF1, SCAF11, SCAF4, SCAF8, SCAI, SCAMP1, SCAMP2, SCAMP3, SCAMP4, SCAND1, SCAND2P, SCAP, SCARB1, SCARB2, SCARF1, SCARNA13, SCARNA16, SCARNA17,
SCARNA2, SCCPDH, SCD, SCFD1, SCFD2, SCGB1C1, SCIMP, SCLT1, SCLY, SCMH1, SCN1B, SCN5A, SCN9A, SCNM1, SCNN1G, SCO1, SCO2, SCP2, SCRIB, SCRN1, SCRN2, SCRN3, SCT, SCYL1, SCYL2,
SCYL3, SDAD1, SDC1, SDCBP, SDCCAG8, SDE2, SDF2, SDF2L1, SDF4, SDHA, SDHAF1, SDHAF2, SDHAF3, SDHAP3, SDHC, SDHD, SDR39U1, SEC11A, SEC11C, SEC13, SEC14L1, SEC14L5, SEC16A, SEC22A, SEC22B,
SEC22C, SEC23A, SEC23B, SEC23IP, SEC24A, SEC24C, SEC24D, SEC31A, SEC61A1, SEC61A2, SEC61B, SEC61G, SEC62, SEC63, SECISBP2, SECISBP2L, SEH1L, SEL1L3, SELENOF, SELENOH, SELENOI, SELENOK, SELENOM, SELENOO, SELENOS,
SELENOT, SELENOW, SELPLG, SEM1, SEMA3B, SEMA4A, SEMA4B, SEMA4C, SEMA5A, SEMA6A, SEMA7A, SENP1, SENP2, SENP3, SENP3-EIF4A1, SENP5, SENP6, SENP7, SEPHS1, SEPHS2, SEPSECS, SEPT5-GP1BB, SEPTIN1, SEPTIN11, SEPTIN2,
SEPTIN6, SEPTIN7, SEPTIN7P2, SEPTIN8, SEPTIN9, SERAC1, SERBP1, SERF2, SERF2-C15ORF63, SERGEF, SERHL, SERHL2, SERINC1, SERINC2, SERINC3, SERINC4, SERINC5, SERP1, SERPINB1, SERPINB6, SERPINB8, SERPINE1, SERPINF1, SERPINH1, SERPINI1,
SERTAD1, SERTAD2, SERTAD3, SESN1, SESN2, SESN3, SESTD1, SET, SETBP1, SETD1A, SETD1B, SETD2, SETD4, SETD5, SETD6, SETD7, SETD9, SETDB1, SETDB2, SETMAR, SETX, SF1, SF3A1, SF3A2, SF3A3,
SF3B1, SF3B2, SF3B3, SF3B4, SF3B5, SF3B6, SFI1, SFMBT1, SFMBT2, SFN, SFPQ, SFR1, SFRP5, SFSWAP, SFT2D1, SFT2D2, SFT2D3, SFXN1, SFXN2, SFXN3, SFXN4, SFXN5, SGCE, SGF29, SGIP1,
SGMS1, SGO1, SGO2, SGPP1, SGPP2, SGSH, SGSM2, SGSM3, SGTA, SGTB, SH2B1, SH2B2, SH2B3, SH2D2A, SH2D3A, SH2D3C, SH2D4B, SH2D5, SH3BGRL3, SH3BP1, SH3BP5L, SH3GL1, SH3GLB1, SH3GLB2, SH3RF1,
SH3RF3, SH3TC1, SH3YL1, SHARPIN, SHB, SHBG, SHC1, SHF, SHFL, SHISA7, SHISA8, SHKBP1, SHLD1, SHLD2, SHMT1, SHMT2, SHOC2, SHPK, SHPRH, SHQ1, SHROOM1, SIAH1, SIAH2, SIDT1, SIGLEC10,
SIGLEC5, SIGMAR1, SIK2, SIK3, SIKE1, SIL1, SIN3A, SINHCAF, SIPA1, SIPA1L3, SIRAL1, SIRAL2, SIRPA, SIRT1, SIRT2, SIRT3, SIRT4, SIRT5, SIRT6, SIRT7, SIT1, SIVA1, SIX5, SKA1, SKA2,
SKA3, SKAP1, SKAP2, SKI, SKIC3, SKIC8, SKIDA1, SKIL, SKP1, SKP2, SLAIN1, SLAIN2, SLAMF1, SLAMF6, SLAMF7, SLBP, SLC10A3, SLC10A7, SLC11A2, SLC12A2, SLC12A4, SLC12A6, SLC12A8, SLC12A9, SLC14A1,
SLC15A3, SLC15A4, SLC16A1, SLC16A10, SLC16A11, SLC16A13, SLC16A14, SLC16A3, SLC16A6, SLC17A5, SLC17A9, SLC18A2, SLC18B1, SLC19A2, SLC1A1, SLC1A4, SLC1A5, SLC20A1, SLC20A2, SLC22A20P, SLC22A4, SLC23A1, SLC25A1, SLC25A10, SLC25A11,
SLC25A12, SLC25A13, SLC25A16, SLC25A17, SLC25A19, SLC25A20, SLC25A21, SLC25A22, SLC25A23, SLC25A25, SLC25A28, SLC25A29, SLC25A3, SLC25A30, SLC25A32, SLC25A35, SLC25A36, SLC25A37, SLC25A38, SLC25A39, SLC25A4, SLC25A40, SLC25A42, SLC25A44, SLC25A45,
SLC25A46, SLC25A5, SLC25A5-AS1, SLC25A51, SLC25A53, SLC25A6, SLC26A11, SLC26A2, SLC26A4, SLC26A6, SLC26A8, SLC27A1, SLC27A3, SLC27A4, SLC27A5, SLC29A1, SLC29A3, SLC2A1, SLC2A11, SLC2A4, SLC2A4RG, SLC2A5, SLC2A6, SLC2A8, SLC30A1

Gene list: STAT5A
signal transducer and activator of transcription 5A. The protein encoded by this gene is a member of the STAT family of transcription factors. In response to cytokines and growth factors, STAT family members are phosphorylated by the receptor associated kinases, and then form homo- or heterodimers that translocate to the cell nucleus where they act as transcription activators. This protein is activated by, and mediates the responses of many cell ligands, such as IL2, IL3, IL7 GM-CSF, erythropoietin, thrombopoietin, and different growth hormones. Activation of this protein in myeloma and lymphoma associated with a TEL/JAK2 gene fusion is independent of cell stimulus and has been shown to be essential for tumorigenesis. The mouse counterpart of this gene is found to induce the expression of BCL2L1/BCL-X(L), which suggests the antiapoptotic function of this gene in cells. Alternatively spliced transcript variants have been found for this gene. [provided by RefSeq, Dec 2013] (NCBI Entrez Gene Database, 6776)
Link: http://www.ncbi.nlm.nih.gov/gene/6776
